Organism: Mus musculus
Source: miEAA, GO Annotations indirect mature

microRNAs (1):
mmu-miR-19b-3p

microRNA set: GMP reductase activity (GO:0003920)
